retinitis pigmentosa 102
Rattus norvegicus, Rat Genome Database disease ontology annotations

A retinitis pigmentosa that is charaterized by onset of night blindness and loss of peripheral vision in adolescence, and eventual reduction in visual acuity with progression of disease and that has material basis in heterozygous mutation in the RNU4-2 gene on chromosome 12q24.

Identifier: DOID:0051093
Parent terms: is a autosomal dominant disease; is a retinitis pigmentosa
Evidence codes: ISO sequence orthology

Genes annotated directly (1):
- Rnu4-2 (RNA, U4 small nuclear 2): ISO from ClinVar; ISO from OMIM
